Set: CBC601 (RAD18)
Species: Homo sapiens
Database: Harmonizome dataset NURSA Protein Complexes
Set type: protein complex
Association: protein-protein complex associations by identification of protein in complex recovered using IP-MS
Measurement: protein complex by immuno-precipitation followed by mass spectrometry

Genes (85):
ACTG1 ACTG2 ACTL6A APIP ASS1 CCAR2 CCT4 CSTA DBT DCD DDB1 DDX17 DDX52 DSG1 DSP EIF4A1 EIF4A2 EIF4A3 ELOC GAPDH HNRNPK HNRNPU HSP90AB1 HSPA1B HSPA2
HSPA5 HSPA6 HSPA8 HSPA9 HSPB1 KIF23 KLC3 LMNA LONP1 LRRN1 LTF LYZ MATR3 MKI67 NAT10 NCOA5 NEB NHP2 NKAPD1 NOLC1 NONO NUMA1 PAWR PCBP1 PCBP2
PCBP3 PDCD10 PDCD6 POLR1E POLR1F PRB1 PRB3 PTBP1 RBM10 RIF1 RUVBL1 RUVBL2 S100A9 SEC13 SEC23IP SEC31A SEMA6C SP1 SPACA7 TCOF1 TOP1 TOP2A TPR TUBA1C TUBA3E
TUBB TUBB2A TUBB3 TUBB4B TUBB6 TUBB7P UBA52 WDHD1 WTAP YWHAZ
